prostate disease
Homo sapiens, Harmonizome dataset GWASdb SNP-Disease Associations

Link: http://jjwanglab.org/gwasdb/gwasdb2/gwasdb2/go_trait/DOID:47
Set type: disease
Association: gene-disease associations by manual GWAS curation
Measurement: genetic association by data aggregation from genome-wide association and other genetic association studies

Genes (50):
CRPPA AHCY MCPH1 GPA33 CFAP77 CNTN4 PTAR1 KDM4C MAGI2 RPTOR AGBL1 WWC1 GPR75-ASB3 SCHIP1 SHANK1 DISP2 CDK19 TMEM35A LOC647323 UROC1 CNOT2 AVEN ASIC2 PCDH7 ERLEC1
RYR2 PDZRN4 SDK2 MS4A15 SLC36A1 CACNG4 KTN1 POU6F2 LOC339298 ASB3 CDCP1 PENK FAM169BP LPP PRNT ALDH9A1 CKMT2 KANK1 ZBTB7C NPHP4 PPM1L PDZD2 ARMC9 TMPRSS4 FRMD4A
